Structure: intermediate nucleus
Species: Danio rerio
Database: Alliance of Genome Resources curated wild-type expression
Description: Diencephalic nucleus which is located between the dorsal hypothalamus and the caudal tuberal nucleus and does not contain tyrosine hydroxylase immunoreactive cells.
Identifier: ZFA:0001669
Parent terms: is a diencephalic nucleus; part of caudal tuberculum
Aspect: zebrafish anatomy

Genes expressed here (2):
- th2 (tyrosine hydroxylase 2): (Adult, RNA in situ) PMID:20123022
- htr1ab (5-hydroxytryptamine receptor 1A b): (Adult, RNA in situ) PMID:18839395
